developmental and epileptic encephalopathy 6B
Rattus norvegicus, Alliance of Genome Resources disease annotations

A developmental and epileptic encephalopathy characterized by early-infantile seizure onset, profoundly impaired intellectual development, and a hyperkinetic movement disorder that has material basis in heterozygous mutation in the SCN1A gene on chromosome 2q24.

Identifier: DOID:0070379
Synonyms: DEE6B; developmental and epileptic encephalopathy 6B, non-Dravet
Parent terms: is a autosomal dominant disease; is a developmental and epileptic encephalopathy
Evidence codes: IEA electronic annotation

Associated genes (1):
- Scn1a (sodium voltage-gated channel alpha subunit 1): implicated via orthology, IEA based on SCN1A (Hsa)
